# transcription initiation at RNA polymerase III promoter

Organism: Rattus norvegicus
Source: Gene Ontology annotations
Aspect: biological process
Evidence codes: IBA biological aspect of ancestor; IEA electronic annotation; ISO sequence orthology

A transcription initiation process that takes place at a RNA polymerase III gene promoter. Transfer RNAs (tRNA) genes, as well as some other non-coding RNAs, are transcribed by RNA polymerase III.

Genes annotated directly (6):
- Crcp (CGRP receptor component): involved in, IEA; IBA; ISO
- Gtf3c1 (general transcription factor IIIC subunit 1): involved in, IEA; IBA; ISO
- Gtf3c2 (general transcription factor IIIC subunit 2): involved in, IBA; ISO
- Gtf3c3 (general transcription factor IIIC subunit 3): involved in, IBA; IEA; ISO
- Polr1d (RNA polymerase I and III subunit D): involved in, ISO; IEA
- Snapc5 (small nuclear RNA activating complex, polypeptide 5): involved in, IEA

Genes annotated directly: involved in, IEA; ISO (10):
- Gtf3c5 (general transcription factor IIIC subunit 5)
- Polr3c (RNA polymerase III subunit C)
- Polr3f (RNA polymerase III subunit F)
- Polr3d (RNA polymerase III subunit D)
- Polr3e (RNA polymerase III subunit E)
- Gtf3c4 (general transcription factor IIIC subunit 4)
- Polr3h (RNA polymerase III subunit H)
- Polr2e (RNA polymerase II, I and III subunit E)
- Gtf3c6 (general transcription factor 3C subunit 6)
- Polr2f (RNA polymerase II, I and III subunit F)

Genes annotated directly: involved in, ISO (9):
- Polr2l (RNA polymerase II, I and III subunit L)
- Polr3b (RNA polymerase III subunit B)
- Polr2h (RNA polymerase II, I and III subunit H)
- LOC120098305 (DNA-directed RNA polymerases I, II, and III subunit RPABC3-like)
- Polr3k (RNA polymerase III subunit K)
- Polr2k (RNA polymerase II, I and III subunit K)
- Polr3a (RNA polymerase III subunit A)
- Polr1c (RNA polymerase I and III subunit C)
- Polr3g (RNA polymerase III subunit G)

Identifier: GO:0006384
Synonyms: transcription initiation from Pol III promoter; transcription initiation from RNA polymerase III promoter
Parent terms: is a DNA-templated transcription initiation; part of transcription by RNA polymerase III
